cytoplasmic side of plasma membrane
Candida tropicalis MYA-3404, Gene Ontology annotations

The leaflet of the plasma membrane that faces the cytoplasm, including any protein embedded in, attached to, or peripherally associated with it.

Identifier: GO:0009898
Synonyms: internal leaflet of plasma membrane; internal side of plasma membrane
Parent terms: is a cytoplasmic side of membrane; part of plasma membrane
Child terms with annotated genes: extrinsic component of cytoplasmic side of plasma membrane (2)
Aspect: cellular component
Evidence codes: IEA electronic annotation

Genes annotated directly (1):
- CTRG_01690 (uncharacterized protein): located in, IEA

Further genes annotated to more specific terms (2):
- CAG1 (guanine nucleotide-binding protein subunit alpha)
- STE18 (Ste18p)
